# Cytoplasmic bodies (subcellular location)

Organism: Homo sapiens
Source: Human Protein Atlas

Genes (74):
AGO1, AGO2, AGO3, AGO4, ANXA2R, BARD1, BTBD1, CDK9, CMA1, CNOT9, CTSH, DCP1A, DCP2, DDX6, EDC3, EDC4, EIF4E, ENSG00000257390, ENSG00000288520, EPOP, FLG, GABPB1, GHR, HOMER3, HOXD10,
IPCEF1, KCNG3, KCNQ5, KCTD8, KMT5B, KTI12, LINGO2, LMNTD2, LSM1, LSM14A, MAN2A2, MAP1LC3C, MFSD2A, MOBP, MYO3A, NFKBIZ, OTUB1, PATL1, PCBP1, PCDHA11, PIWIL3, POLDIP3, POLI, PPP6R2, PSMC2,
RBM6, SERPINB1, SHB, SLC39A2, SMG5, SNCAIP, SNRPB2, TAF5L, TAS2R5, TBX1, TDRD7, TLNRD1, TMEM62, TNPO1, TSTD1, TTC4, UNK, UPF2, YTHDC2, YTHDF2, ZC3H12A, ZC3H12D, ZNF320, ZNF585B
